# Slx1-Slx4 complex

Organism: Homo sapiens
Source: Enrichr library Jensen COMPARTMENTS
Set type: proteins located in a subcellular compartment
Resource: http://compartments.jensenlab.org/

Genes (28):
GPR148 ERCC4 EXO1 ERCC5 SLX4 RMI2 ERCC1 MUS81 EME1 TERF2IP CDC14A PROS1 DNA2 TERF1 TERF2 TOP2A ATRX TP53BP1 SLX4IP ATR SLX1A SLX1B GEN1 TOP3A SMC5
TOP2B ESPL1 MLH3
